Transcription factor: Nr1d2 (nuclear receptor subfamily 1, group D, member 2) (part 3 of 3)
Species: Mus musculus
Database: TFLink, small- and large-scale evidence

Targets, continued:
Rab7b, Rab8a, Rab8b, Rab9, Rabac1, Rabgap1, Rabgap1l, Rabgef1, Rabggtb, Rabif, Rabl2, Rabl6, Rac1, Rad1, Rad21, Rad23a, Rad50, Rad51ap1, Rad51ap2, Rad51b, Rad51d, Rad52, Rad54b, Rad54l, Rad54l2,
Rad9b, Radx, Rae1, Raf1, Rai1, Rai14, Rala, Ralb, Ralbp1, Ralgapa2, Ralgds, Ralgps2, Ramac, Ramp2, Ran, Ranbp10, Ranbp2, Ranbp3, Ranbp3l, Ranbp6, Ranbp9, Rangap1, Rap1a, Rap1gap, Rap1gds1,
Rap2a, Rap2c, Rapgef1, Rapgef2, Rapgef3, Rapgef4, Rapgef6, Raph1, Rara, Rarb, Rarg, Rarres1, Rarres2, Rars1, Rars2, Rasa1, Rasa3, Rasa4, Rasal2, Rasgef1b, Rasgrp2, Rasgrp3, Rasl10a, Rasl10b, Rasl11b,
Rasl2-9, Rassf1, Rassf5, Rassf6, Rassf7, Rb1, Rb1cc1, Rbak, Rbbp4, Rbbp5, Rbbp6, Rbbp7, Rbbp9, Rbck1, Rbfa, Rbfox2, Rbks, Rbl1, Rbl2, Rbm12, Rbm12b2, Rbm14, Rbm15, Rbm15b, Rbm17,
Rbm19, Rbm20, Rbm22, Rbm25, Rbm27, Rbm33, Rbm34, Rbm38, Rbm39, Rbm4, Rbm42, Rbm43, Rbm45, Rbm46, Rbm47, Rbm48, Rbm4b, Rbm5, Rbm7, Rbm8a, Rbms2, Rbmx, Rbmxl1, Rbmxl2, Rbp1,
Rbp4, Rbpj, Rbpjl, Rbpms, Rbpms2, Rbsn, Rc3h1, Rc3h2, Rcan1, Rcan2, Rcbtb1, Rcbtb2, Rcc1, Rcc1l, Rcc2, Rccd1, Rce1, Rchy1, Rcor2, Rcor3, Rdh1, Rdh11, Rdh12, Rdh13, Rdh14,
Rdh16, Rdh16f1, Rdh16f2, Rdh5, Rdh7, Rdh9, Rdm1, Rdx, Recql, Recql4, Recql5, Reep6, Relch, Rell1, Rell2, Relt, Renbp, Repin1, Reps1, Reps2, Rer1, Rerg, Rest, Retreg1, Retreg2,
Retreg3, Retsat, Rev1, Rev3l, Rex1bd, Rexo1, Rexo2, Rexo4, Rexo5, Rfc1, Rfc2, Rfc3, Rfc4, Rfc5, Rfesd, Rfng, Rft1, Rftn1, Rfwd3, Rfx1, Rfx2, Rfx3, Rfx5, Rfx7, Rfxank,
Rfxap, Rgn, Rgp1, Rgs1, Rgs10, Rgs12, Rgs14, Rgs16, Rgs2, Rgs21, Rgs3, Rgs7, Rgs8, Rgs9, Rhbdd2, Rhbdd3, Rhbdf2, Rhd, Rheb, Rhoa, Rhob, Rhobtb1, Rhod, Rhoh, Rhoq,
Rhot1, Rhou, Rhpn2, Ribc1, Ric8a, Ric8b, Rictor, Rida, Rigi, Rilp, Rilpl1, Rilpl2, Rimklb, Rims1, Rin2, Rin3, Rint1, Riox1, Riox2, Ripk1, Ripk4, Ripor1, Ripor2, Ripor3, Ripply1,
Rita1, Rlf, Rlim, Rmc1, Rmdn1, Rmdn3, Rmi1, Rmi2, Rmnd1, Rmnd5a, Rmnd5b, Rmp64, Rnase4, Rnaseh1, Rnaseh2a, Rnasel, Rnd1, Rnd2, Rnd3, Rnf10, Rnf103, Rnf11, Rnf111, Rnf113a1, Rnf114,
Rnf115, Rnf121, Rnf122, Rnf123, Rnf125, Rnf126, Rnf13, Rnf130, Rnf135, Rnf139, Rnf14, Rnf141, Rnf144a, Rnf144b, Rnf145, Rnf149, Rnf151, Rnf152, Rnf157, Rnf166, Rnf181, Rnf183, Rnf185, Rnf186, Rnf187,
Rnf19a, Rnf213, Rnf214, Rnf215, Rnf216, Rnf25, Rnf26, Rnf31, Rnf32, Rnf34, Rnf38, Rnf4, Rnf40, Rnf41, Rnf44, Rnf6, Rnf8, Rnft1, Rnft2, Rnh1, Rnmt, Rnpep, Rnpepl1, Ro60, Robo1,
Robo2, Rom1, Romo1, Ropn1l, Rorb, Rorc, Rp9, Rpa1, Rpa3, Rpap1, Rpap3, Rpf1, Rpf2, Rpgrip1, Rpgrip1l, Rph3a, Rpia, Rpl10, Rpl11, Rpl12, Rpl13a, Rpl15, Rpl18, Rpl18a, Rpl21,
Rpl22, Rpl22l1, Rpl23, Rpl23a, Rpl24, Rpl27, Rpl27a, Rpl28, Rpl29, Rpl3, Rpl30, Rpl31, Rpl32, Rpl34, Rpl35, Rpl35a, Rpl36, Rpl36-ps4, Rpl37, Rpl38, Rpl3l, Rpl4, Rpl41, Rpl5, Rpl6,
Rpl7, Rpl7a, Rpl7l1, Rpl9, Rplp0, Rpn1, Rpn2, Rpp14, Rpp25l, Rpp38, Rprd1b, Rprd2, Rps11, Rps12, Rps13, Rps14, Rps15, Rps15a, Rps16, Rps17, Rps19, Rps19bp1, Rps2, Rps20, Rps21,
Rps23rg1, Rps24, Rps26, Rps27, Rps27a, Rps27l, Rps3, Rps3a1, Rps6ka1, Rps6ka3, Rps6ka5, Rps6kb1, Rps7, Rps8, Rps9, Rptor, Rpusd1, Rpusd3, Rpusd4, Rrad, Rras, Rras2, Rrbp1, Rreb1, Rrh,
Rrm1, Rrm2, Rrn3, Rrp1, Rrp12, Rrp15, Rrp1b, Rrp36, Rrp7a, Rrp8, Rrp9, Rsad1, Rsf1, Rsl1d1, Rsph1, Rsph4a, Rsph6a, Rspry1, Rsrc1, Rsrc2, Rsrp1, Rsu1, Rtca, Rtel1, Rtf1,
Rtf2, Rtkn, Rtl9, Rtn3, Rtn4rl1, Rtp3, Rtp4, Rttn, Rubcn, Rufy2, Rufy3, Rufy4, Rundc1, Rundc3a, Rundc3b, Rusc2, Rusf1, Ruvbl1, Ruvbl2, Rwdd1, Rwdd3, Rwdd4a, Rxfp3, Rxra, Rxrg,
Rxylt1, Ryk, S100a1, S100a10, S100a13, S100a16, S100a4, S1pr2, S1pr5, Saa1, Saa2, Saa3, Saa4, Sac3d1, Sack1a, Sack1d, Sacm1l, Sacs, Safb, Safb2, Sag, Sall2, Samd10, Samd4, Samhd1,
Samtor, Sanbr, Sap30, Sap30bp, Sap30l, Sar1a, Sar1b, Sardh, Sarm1, Sarnp, Sars1, Sars2, Sart1, Sart3, Sash1, Sass6, Sat1, Sat2, Satb2, Sav1, Saxo2, Saxo5, Sbds, Sbf2, Sbk1,
Sbk2, Sbno1, Sbno2, Sbsn, Sc5d, Scaf1, Scai, Scamp1, Scamp3, Scamp4, Scamp5, Scand1, Scap, Scarb1, Scarb2, Scd1, Scd2, Scfd1, Scfd2, Scgb1a1, Scgb1c1, Scgb2b3, Schip1, Sclt1, Scmh1,
Scml4, Scn1a, Scn2a, Scn2b, Scn3a, Scnm1, Sco1, Sco2, Scp2, Scrib, Scrn3, Scyl1, Scyl2, Scyl3, Sdad1, Sdc1, Sdc2, Sdc4, Sdccag8, Sde2, Sdf4, Sdha, Sdhaf2, Sdhaf3, Sdhd,
Sdk2, Sdr9c7, Sdsl, Sec11a, Sec13, Sec14l1, Sec14l4, Sec14l5, Sec16a, Sec16b, Sec22a, Sec22b, Sec23b, Sec23ip, Sec24a, Sec24b, Sec24c, Sec24d, Sec31a, Sec31b, Sec61a1, Sec61a2, Sec61b, Sec61g, Sec62,
Secisbp2, Secisbp2l, Sectm1b, Sel1l, Sel1l3, Selenbp1, Selenbp2, Selenof, Selenoh, Selenoi, Selenom, Selenoo, Selenop, Selenot, Selenow, Selp, Selplg, Sem1, Sema3b, Sema3f, Sema4a, Sema4b, Sema4d, Sema4g, Senp1,
Senp2, Senp3, Senp5, Senp6, Sephs2, Sepsecs, Septin10, Septin11, Septin14, Septin2, Septin7, Septin9, Serbp1, Serf2, Sergef, Serhl, Serinc1, Serinc3, Serp1, Serpina10, Serpina11, Serpina16, Serpina1a, Serpina1b, Serpina1c,
Serpina1d, Serpina1e, Serpina1f, Serpina3k, Serpina3m, Serpina3n, Serpina5, Serpina6, Serpina7, Serpinb12, Serpinb1a, Serpinb3b, Serpinb3c, Serpinb6a, Serpinb8, Serpinb9, Serpinc1, Serpind1, Serpine1, Serpine2, Serpinf1, Serpinf2, Serping1, Serpini1, Sertad1,
Sertad2, Sesn1, Set, Setd1a, Setd1b, Setd3, Setd5, Setd6, Setdb2, Setmar, Sez6l, Sez6l2, Sf1, Sf3a1, Sf3a2, Sf3a3, Sf3b1, Sf3b2, Sf3b3, Sf3b4, Sf3b6, Sfi1, Sfpq, Sfswap, Sft2d1,
Sft2d2, Sfxn1, Sfxn2, Sfxn3, Sfxn4, Sfxn5, Sgcg, Sgcz, Sgf29, Sgk1, Sgk2, Sgk3, Sgms1, Sgms2, Sgo1, Sgo2, Sgpl1, Sgpp1, Sgsh, Sgsm1, Sgsm2, Sgta, Sgtb, Sh2b1, Sh2b3,
Sh2d1b1, Sh2d4a, Sh2d6, Sh3bgrl, Sh3bgrl2, Sh3bp2, Sh3bp4, Sh3bp5l, Sh3d19, Sh3gl1, Sh3glb1, Sh3glb2, Sh3pxd2a, Sh3tc1, Sh3yl1, Shank1, Sharpin, Shb, Shc1, Shc4, Shcbp1, Shf, Shfl, Shisa4, Shisa5,
Shisa7, Shkbp1, Shld1, Shld2, Shmt1, Shoc2, Shox2, Shprh, Shq1, Shroom1, Shroom3, Siae, Siah1b, Siah2, Sidt2, Siglec5, Sigmar1, Sik3, Sil1, Simc1, Sin3a, Sin3b, Sipa1l1, Sipa1l3, Sir2l1,
Sirpa, Sirt1, Sirt2, Sirt3, Sirt4, Sirt5, Sirt6, Sirt7, Siva1, Six1, Six5, Ska1, Ska3, Skap2, Ski, Skic3, Skic8, Skida1, Skil, Skint11, Skint4, Skp1, Sla, Slain2, Slamf6,
Slbp, Slc10a1, Slc10a2, Slc10a5, Slc10a6, Slc10a7, Slc11a1, Slc11a2, Slc12a2, Slc12a6, Slc12a7, Slc12a8, Slc13a4, Slc14a2, Slc15a3, Slc15a4, Slc15a5, Slc16a1, Slc16a10, Slc16a12, Slc16a14, Slc16a3, Slc16a4, Slc16a5, Slc16a6,
Slc17a1, Slc17a2, Slc17a3, Slc17a5, Slc17a7, Slc17a8, Slc17a9, Slc18b1, Slc19a1, Slc19a2, Slc1a2, Slc1a3, Slc1a4, Slc20a1, Slc22a1, Slc22a15, Slc22a26, Slc22a28, Slc22a4, Slc22a5, Slc22a6, Slc22a7, Slc23a1, Slc23a2, Slc23a3,
Slc25a10, Slc25a12, Slc25a13, Slc25a14, Slc25a15, Slc25a16, Slc25a17, Slc25a19, Slc25a20, Slc25a22, Slc25a23, Slc25a25, Slc25a26, Slc25a29, Slc25a3, Slc25a32, Slc25a34, Slc25a36, Slc25a38, Slc25a39, Slc25a42, Slc25a44, Slc25a45, Slc25a47, Slc25a48,
Slc25a5, Slc25a51, Slc25a53, Slc26a1, Slc26a2, Slc26a6, Slc26a8, Slc27a1, Slc27a2, Slc27a4, Slc27a5, Slc28a1, Slc29a1, Slc29a2, Slc29a3, Slc29a4, Slc2a1, Slc2a2, Slc2a3, Slc2a5, Slc2a9, Slc30a1, Slc30a10, Slc30a5, Slc30a6,
Slc30a7, Slc30a9, Slc31a1, Slc31a2, Slc33a1, Slc33a2, Slc35a1, Slc35a3, Slc35a4, Slc35b1, Slc35b2, Slc35b4, Slc35c1, Slc35d1, Slc35d2, Slc35e1, Slc35e4, Slc35f3, Slc35f5, Slc35f6, Slc35g1, Slc35h1, Slc36a3, Slc37a1, Slc37a2,
Slc37a3, Slc38a1, Slc38a10, Slc38a11, Slc38a2, Slc38a3, Slc38a4, Slc38a7, Slc38a9, Slc39a1, Slc39a10, Slc39a11, Slc39a13, Slc39a14, Slc39a3, Slc39a4, Slc39a6, Slc39a8, Slc39a9, Slc3a2, Slc40a1, Slc41a1, Slc41a2, Slc41a3, Slc43a1,
Slc43a2, Slc44a1, Slc45a3, Slc45a4, Slc46a1, Slc46a3, Slc47a1, Slc48a1, Slc49a4, Slc4a11, Slc4a1ap, Slc4a2, Slc4a5, Slc4a7, Slc50a1, Slc51b, Slc52a2, Slc52a3, Slc5a11, Slc5a3, Slc5a6, Slc5a7, Slc60a1, Slc60a2a, Slc60a2b,
Slc61a1, Slc66a1, Slc66a2, Slc67a1, Slc67a2, Slc68a1, Slc68a2, Slc6a12, Slc6a13, Slc71a2, Slc72a1, Slc75a1, Slc7a11, Slc7a2, Slc7a5, Slc7a6os, Slc7a7, Slc7a8, Slc8b1, Slc9a1, Slc9a4, Slc9a5, Slc9a8, Slc9a9, Slc9b1,
Slco1a1, Slco1a5, Slco1a7, Slco1a8, Slco1b2, Slco1c1, Slco2a1, Slco2b1, Slco4a1, Slf1, Slf2, Slfn5, Slirp, Slit1, Slit2, Slmap, Slpi, Sltm, Slx1b, Slx4, Slx4ip, Slx9, Smad1, Smad3, Smad4,
Smad5, Smad6, Smad7, Smap1, Smap2, Smarcad1, Smarcal1, Smarcb1, Smarcc1, Smarcc2, Smarcd1, Smarcd2, Smarcd3, Smc1a, Smc2, Smc3, Smc4, Smc5, Smc6, Smchd1, Smdt1, Smg1, Smg5, Smg6, Smg7,
Smg9, Smim10l1, Smim11, Smim13, Smim14, Smim30, Smim33, Smim35, Smim43, Smim8, Smlr1, Smoc1, Smpd4, Smpd5, Smpdl3a, Sms, Smtnl2, Smu1, Smurf1, Smurf2, Smyd2, Smyd4, Smyd5, Snai1, Snai3,
Snap23, Snap47, Snapc1, Snapc2, Snapc3, Snapc5, Snapin, Snd1, Sned1, Snf8, Snhg16, Snip1, Snorc, Snrk, Snrnp200, Snrnp27, Snrnp35, Snrnp40, Snrnp48, Snrnp70, Snrpa, Snrpb, Snrpd1, Snrpd2, Snrpd3,
Snrpe, Snrpf, Snta1, Sntb1, Sntg2, Snupn, Snw1, Snx1, Snx11, Snx12, Snx13, Snx14, Snx15, Snx16, Snx17, Snx18, Snx2, Snx21, Snx22, Snx24, Snx25, Snx27, Snx29, Snx3, Snx33,
Snx4, Snx5, Snx7, Snx9, Soat2, Socs1, Socs2, Socs3, Socs5, Socs6, Socs7, Sod1, Sod2, Son, Sorbs1, Sorbs2, Sorbs3, Sord, Sort1, Sos1, Sos2, Sowaha, Sowahc, Sox13, Sox17,
Sox18, Sox7, Sox9, Sp1, Sp100, Sp3, Sp4, Sp8, Spaca1, Spaca6, Spag16, Spag4, Spag8, Spast, Spata13, Spata17, Spata20, Spata2l, Spata31e2, Spata6l, Spc24, Spcs2, Spdya, Spdye4b, Specc1,
Spef1, Spef1l, Spg11, Spg7, Sphk1, Sphk2, Spi1, Spice1, Spin1, Spink10, Spink14, Spint4, Spire2, Spns1, Spns2, Spo11, Spon2, Spop, Spout1, Spp1, Spp2, Sppl2a, Sppl2b, Sppl3, Spred1,
Spred2, Spred3, Spring1, Sprtn, Spryd4, Spsb2, Spsb3, Spsb4, Sptan1, Sptb, Sptbn1, Sptbn4, Sptlc2, Sptssb, Spty2d1, Sqle, Sqor, Sqstm1, Sra1, Srcap, Srcin1, Srd5a3, Srebf1, Srebf2, Srek1ip1,
Srf, Srfbp1, Srgap2, Srgap3, Sri, Srl, Srms, Srp14, Srp19, Srp68, Srp72, Srpk2, Srpra, Srprb, Srr, Srrd, Srrm2, Srrm3, Srrm4, Srrt, Srsf11, Srsf2, Srsf4, Srsf5, Srsf7,
Srxn1, Ss18, Ssb, Ssbp1, Ssbp3, Ssc4d, Ssh2, Ssh3, Ssmem1, Ssna1, Sspo, Ssr1, Ssr3, Ssrp1, Sstr2, Ssx2ip, St13, St3gal2, St3gal3, St3gal4, St3gal5, St3gal6, St6gal1, St6galnac2, St6galnac4,
St6galnac6, St7, St7l, St8sia3, Stab1, Stab2, Stag1, Stag2, Stam, Stam2, Stambpl1, Stap1, Stap2, Stard13, Stard3, Stard4, Stard6, Stard7, Stard9, Stat3, Stat5a, Stat5b, Stat6, Stau1, Stau2,
Stbd1, Steap3, Steap4, Stil, Stim2, Stimate, Stip1, Stk10, Stk11, Stk11ip, Stk17b, Stk24, Stk25, Stk32b, Stk36, Stk39, Stk4, Stk40, Stkld1, Stmn1, Stn1, Stom, Stoml1, Stoml2, Ston1,
Ston2, Stpg1, Stra6l, Strada, Stradb, Strap, Strbp, Strip1, Strn3, Stt3b, Stub1, Stx11, Stx12, Stx16, Stx18, Stx1a, Stx1b, Stx2, Stx5a, Stx6, Stx8, Stxbp1, Stxbp3, Stxbp4, Stxbp5l,
Styk1, Styxl1, Sub1, Sucla2, Suclg1, Suclg2, Sucnr1, Suds3, Sufu, Sugct, Sugp1, Sult1a1, Sult1b1, Sult1c2, Sult1d1, Sult2a3, Sult2a8, Sult5a1, Sumf1, Sumf2, Sumo1, Sumo2, Sumo3, Sun1, Sun2,
Suox, Supt3, Supt5, Supt6, Supt7l, Surf4, Surf6, Susd1, Susd3, Susd4, Susd6, Suv39h2, Suz12, Svil, Swsap1, Swt1, Syde1, Syk, Sympk, Syn3, Syncrip, Syne2, Syne3, Syngap1, Syngr1,
Synj1, Synj2, Synj2bp, Synm, Synpo, Synrg, Sypl1, Sys1, Syt11, Syt12, Syt3, Syvn1, Szrd1, Szt2, Tab1, Tab2, Tab3, Tacc1, Tacc2, Tacc3, Taco1, Tada1, Tada2a, Tada2b, Taf10,
Taf12, Taf13, Taf15, Taf1a, Taf3, Taf4, Taf4b, Taf5, Taf6, Taf7, Taf8, Tafa3, Tagap, Tagln, Tagln2, Tal2, Tamm41, Tanc1, Tanc2, Tango6, Tank, Taok1, Taok3, Tapbpl, Tapt1,
Tardbp, Tars1, Tars2, Tas1r1, Tasor, Tasor2, Tasp1, Tat, Tatdn1, Tatdn2, Tatdn3, Tax1bp1, Taz, Tbc1d1, Tbc1d10b, Tbc1d12, Tbc1d13, Tbc1d14, Tbc1d15, Tbc1d17, Tbc1d19, Tbc1d2, Tbc1d23, Tbc1d2b, Tbc1d31,
Tbc1d4, Tbc1d7, Tbc1d8, Tbc1d8b, Tbc1d9b, Tbcb, Tbcd, Tbce, Tbcel, Tbck, Tbk1, Tbl1x, Tbl1xr1, Tbl3, Tbp, Tbpl1, Tbrg4, Tbx3, Tbxa2r, Tbxas1, Tcaim, Tcam1, Tcea1, Tcea2, Tcea3,
Tceal9, Tceanc, Tceanc2, Tcerg1, Tcerg1l, Tcf12, Tcf24, Tcf25, Tcf3, Tcf4, Tcf7, Tcf7l2, Tchp, Tcim, Tcirg1, Tcn2, Tcof1, Tcp1, Tcp11l1, Tcp11l2, Tcta, Tcte2, Tctn3, Tdg, Tdo2,
Tdp1, Tdp2, Tdrd3, Tdrd5, Tdrd7, Tead2, Tec, Tecpr1, Tecpr2, Tecr, Tectb, Tedc2, Teddm2, Tef, Tefm, Tekt1, Telo2, Ten1, Tenm3, Tenm4, Tent2, Tent4a, Tent4b, Tent5d, Tep1,
Tepsin, Terf1, Terf2, Tert, Tes, Tesc, Tesk1, Tesmin, Tet1, Tet2, Tet3, Tex12, Tex2, Tex261, Tex264, Tex30, Tex38, Tex54, Tex9, Tfam, Tfap4, Tfb1m, Tfb2m, Tfcp2, Tfcp2l1,
Tfdp2, Tfe3, Tfeb, Tfec, Tfg, Tfip11, Tfrc, Tgds, Tgfa, Tgfb1, Tgfb1i1, Tgfbr2, Tgfbrap1, Tgif1, Tgm1, Tgoln1, Tgs1, Tha1, Thap1, Thap11, Thap12, Thap2, Thap7, Thbd, Thbs1,
Thbs3, Them4, Them6, Them7, Thg1l, Thnsl1, Thoc1, Thoc2, Thoc3, Thoc6, Thpo, Thrap3, Thrb, Thrsp, Thsd4, Thtpa, Thumpd1, Thumpd2, Thumpd3, Thy1, Thyn1, Tia1, Tial1, Ticam1, Tie1,
Tigar, Tigd5, Timd2, Timeless, Timm10, Timm13, Timm17a, Timm21, Timm22, Timm23, Timm29, Timm44, Timm50, Timm8b, Timm9, Tinf2, Tiparp, Tipin, Tiprl, Tirap, Tjp1, Tjp2, Tjp3, Tk1, Tk2,
Tkfc, Tkt, Tlcd2, Tlcd3a, Tlcd3b, Tlcd4, Tle1, Tle3, Tle5, Tle6, Tlk1, Tlk2, Tln1, Tlr1, Tlr11, Tlr2, Tlr3, Tlr4, Tlr7, Tm2d1, Tm2d3, Tm4sf4, Tm6sf1, Tm7sf2, Tm9sf1,
Tm9sf4, Tma16, Tma7, Tmbim1, Tmbim4, Tmbim6, Tmc1, Tmc6, Tmcc1, Tmcc2, Tmcc3, Tmco1, Tmco4, Tmco6, Tmed1, Tmed10, Tmed2, Tmed4, Tmed7, Tmed9, Tmem101, Tmem106c, Tmem108, Tmem109, Tmem11,
Tmem115, Tmem116, Tmem120a, Tmem123, Tmem125, Tmem126a, Tmem126b, Tmem127, Tmem128, Tmem129, Tmem131, Tmem131l, Tmem135, Tmem139, Tmem144, Tmem147, Tmem14a, Tmem14c, Tmem150a, Tmem154, Tmem156, Tmem158, Tmem160, Tmem161a, Tmem161b,
Tmem167, Tmem167b, Tmem168, Tmem169, Tmem171, Tmem176a, Tmem176b, Tmem177, Tmem18, Tmem184a, Tmem186, Tmem191, Tmem192, Tmem198, Tmem203, Tmem208, Tmem209, Tmem213, Tmem214, Tmem217, Tmem218, Tmem219, Tmem220, Tmem222, Tmem223,
Tmem229a, Tmem229b, Tmem231, Tmem242, Tmem243, Tmem247, Tmem248, Tmem25, Tmem258, Tmem259, Tmem260, Tmem266, Tmem267, Tmem268, Tmem269, Tmem270, Tmem273, Tmem33, Tmem38b, Tmem39a, Tmem41a, Tmem41b, Tmem42, Tmem43, Tmem53,
Tmem59, Tmem60, Tmem62, Tmem63a, Tmem63b, Tmem64, Tmem67, Tmem68, Tmem69, Tmem80, Tmem82, Tmem86b, Tmem87a, Tmem9, Tmem94, Tmem98, Tmem9b, Tmf1, Tmie, Tmigd1, Tmigd3, Tmod3, Tmpo, Tmprss2, Tmprss6,
Tmsb15b1, Tmsb15l, Tmsb4x, Tmt1b, Tmtc2, Tmtc3, Tmub1, Tmub2, Tmx1, Tmx2, Tmx4, Tnfaip1, Tnfaip2, Tnfaip3, Tnfaip6, Tnfaip8, Tnfaip8l1, Tnfaip8l3, Tnfrsf10b, Tnfrsf12a, Tnfrsf14, Tnfrsf19, Tnfrsf1a, Tnfrsf22, Tnfrsf23,
Tnfsf10, Tnfsf12, Tnfsf13, Tnfsf14, Tnfsfm13, Tnip3, Tnk2, Tnks, Tnks2, Tnnc1, Tnni2, Tnnt1, Tnnt3, Tnpo1, Tnpo3, Tnrc18, Tnrc6a, Tnrc6c, Tns1, Tns3, Tob1, Tob2, Toe1, Togaram1, Tollip,
Tom1, Tomm20, Tomm22, Tomm34, Tomm40, Tomm40l, Tomm5, Tomm6, Tomm7, Tomm70a, Top1, Top1mt, Top2a, Top2b, Top3b, Top6bl, Topbp1, Topors, Tor1a, Tor1aip1, Tor1aip2, Tor1b, Tor2a, Tor3a, Tor4a,
Tox4, Tpbgl, Tpbpb, Tpcn1, Tpcn2, Tpd52, Tpd52l2, Tpgs1, Tpgs2, Tpi1, Tpm2, Tpm3, Tpm4, Tpmt, Tpp1, Tpp2, Tppp, Tpr, Tpra1, Tprg1l, Tprkb, Tprn, Tpsg1, Tpst1, Tpst2,
Tpt1, Tra2a, Tra2b, Trabd, Tradd, Traf2, Traf3, Traf3ip2, Traf4, Traf5, Traf6, Traip, Trak1, Trak2, Tram1, Trap1, Trappc1, Trappc10, Trappc11, Trappc13, Trappc2b, Trappc3, Trappc5, Trappc8, Trappc9,
Treh, Trem2, Trem3, Trex1, Trf, Triap1, Trib1, Trib3, Trim11, Trim2, Trim23, Trim24, Trim28, Trim30a, Trim30b, Trim34a, Trim44, Trim46, Trim47, Trim75, Trim8, Trim80, Triml2, Trio, Triobp,
Trip11, Trip12, Trip13, Trip4, Trir, Trmo, Trmt1, Trmt10c, Trmt13, Trmt1l, Trmt6, Trmt61a, Trmt9b, Trmu, Trnau1ap, Trnt1, Trp53, Trp53bp1, Trp53bp2, Trp53i13, Trp53inp1, Trp53inp2, Trp53rka, Trp53rkb, Trpc4ap,
Trpm1, Trpm2, Trpm5, Trpm7, Trpm8, Trpt1, Trpv2, Trrap, Trub1, Trub2, Tsacc, Tsc1, Tsc2, Tsc22d1, Tsc22d2, Tsc22d3, Tsc22d4, Tsen15, Tsen2, Tsen34, Tsfm, Tsg101, Tsga10, Tshb, Tsku,
Tsn, Tsnax, Tsnaxip1, Tspan12, Tspan14, Tspan31, Tspan4, Tspan9, Tspyl2, Tspyl4, Tsr1, Tsr3, Tssc4, Tssk6, Tst, Tstd1, Tstd2, Ttbk1, Ttbk2, Ttc12, Ttc13, Ttc14, Ttc17, Ttc19, Ttc21b,
Ttc23, Ttc27, Ttc32, Ttc36, Ttc38, Ttc39a, Ttc39c, Ttc39d, Ttc4, Ttc5, Ttc6, Ttc7, Ttc9c, Tti1, Tti2, Ttl, Ttll1, Ttll11, Ttll12, Ttll13, Ttll3, Ttll4, Ttll5, Ttll7, Ttll8,
Ttll9, Ttn, Ttpa, Ttpal, Ttr, Tuba1b, Tuba1c, Tuba4a, Tubb2a, Tubb4b, Tubd1, Tube1, Tubg1, Tubgcp2, Tubgcp4, Tubgcp5, Tubgcp6, Tufm, Tulp2, Tulp4, Tusc2, Tut1, Tut4, Tut7, Twsg1,
Txk, Txlnb, Txn1, Txn2, Txndc11, Txndc12, Txndc15, Txndc16, Txndc17, Txndc9, Txnip, Txnl1, Txnl4a, Txnl4b, Txnrd1, Tyro3, Tyrobp, Tysnd1, Tyw1, Tyw2, Tyw3, Tyw5, Tzmp1, U2af1, U2af1l4,
U2af2, U2surp, Uap1, Uap1l1, Uba1, Uba2, Uba3, Uba5, Uba52, Uba6, Uba7, Ubac1, Ubac2, Ubald1, Ubap1, Ubap1l, Ubap2, Ubap2l, Ubash3b, Ubb, Ubc, Ube2c, Ube2d1, Ube2d2a, Ube2e3,
Ube2f, Ube2g1, Ube2g2, Ube2i, Ube2j1, Ube2j2, Ube2k, Ube2l3, Ube2l6, Ube2m, Ube2n, Ube2q2, Ube2r2, Ube2s, Ube2t, Ube2v1, Ube2w, Ube2z, Ube3a, Ube3d, Ube4a, Ubfd1, Ubl3, Ubl5, Ubl7,
Ublcp1, Ubn1, Ubn2, Ubox5, Ubqln1, Ubqln4, Ubr1, Ubr2, Ubr3, Ubr4, Ubr7, Ubxn1, Ubxn11, Ubxn2b, Ubxn4, Ubxn6, Ubxn7, Uchl3, Uchl4, Uchl5, Uck1, Uckl1, Ucp2, Ufc1, Ufl1,
Ufm1, Ufsp1, Ufsp2, Ugcg, Ugdh, Uggt1, Uggt2, Ugp2, Ugt1a2, Ugt1a5, Ugt1a6a, Ugt1a6b, Ugt2a3, Ugt2b1, Ugt2b34, Ugt2b36, Ugt2b37, Ugt2b5, Ugt3a1, Ugt3a2, Uhrf1, Uhrf2, Uimc1, Ulk1, Ulk2,
Umad1, Umod, Umps, Unc119, Unc13a, Unc13b, Unc45a, Unc50, Unc5b, Unc79, Unc93b1, Ung, Uox, Upb1, Upf2, Upf3a, Upf3b, Upp2, Uqcc2, Uqcc3, Uqcc4, Uqcc5, Uqcc6, Uqcr11, Uqcrc1,
Uqcrc2, Uqcrfs1, Uqcrh, Uqcrq, Urad, Urah, Urb1, Urgcp, Urm1, Uroc1, Urod, Uros, Usb1, Use1, Usf1, Usf3, Ushbp1, Uso1, Usp1, Usp10, Usp12, Usp15, Usp16, Usp18, Usp19,
Usp2, Usp20, Usp21, Usp22, Usp24, Usp28, Usp3, Usp30, Usp31, Usp32, Usp33, Usp34, Usp36, Usp37, Usp38, Usp39, Usp40, Usp42, Usp46, Usp47, Usp48, Usp49, Usp5, Usp53, Usp54,
Usp6nl, Usp8, Uspl1, Utp11, Utp14b, Utp20, Utp23, Utp25, Utp3, Utp4, Utp6, Uvssa, Vamp1, Vamp4, Vamp8, Vapa, Vasn, Vasp, Vav1, Vav2, Vbp1, Vcam1, Vcf1, Vcf2, Vcl,
Vcp, Vcpip1, Vcpkmt, Vdac1, Vdac3, Vegfa, Vegfc, Vezt, Vgll4, Vil1, Vipas39, Virma, Vkorc1, Vldlr, Vma12, Vma21, Vma22, Vmac, Vmn1r219, Vmn1r77, Vmn1r85, Vmp1, Vnn1, Vnn3, Vpreb1a,
Vpreb3, Vps11, Vps13a, Vps13b, Vps13c, Vps13d, Vps16, Vps18, Vps25, Vps28, Vps29, Vps33a, Vps35l, Vps36, Vps37a, Vps37b, Vps37d, Vps39, Vps41, Vps45, Vps4a, Vps4b, Vps50, Vps51, Vps53,
Vps72, Vps8, Vps9d1, Vrk3, Vsir, Vstm4, Vta1, Vti1a, Vtn, Vwa2, Vwa3b, Vwa5a, Vwa8, Vwce, Vwf, Wapl, Wars1, Wasf1, Wasf2, Washc1, Washc3, Washc4, Washc5, Wasl, Wbp1,
Wbp1l, Wbp4, Wdfy1, Wdfy3, Wdfy4, Wdpcp, Wdr1, Wdr11, Wdr13, Wdr18, Wdr24, Wdr25, Wdr26, Wdr3, Wdr33, Wdr35, Wdr36, Wdr37, Wdr4, Wdr41, Wdr43, Wdr45b, Wdr48, Wdr5, Wdr53,
Wdr59, Wdr6, Wdr7, Wdr70, Wdr74, Wdr75, Wdr76, Wdr77, Wdr81, Wdr90, Wdr93, Wdtc1, Wee1, Wfdc12, Wfdc17, Wfdc21, Wfdc3, Wfs1, Whrn, Wif1, Wipf1, Wipf2, Wipf3, Wipi1, Wipi2,
Wiz, Wnk1, Wnk4, Wnt2, Wnt5b, Wnt9a, Wrap53, Wrap73, Wrnip1, Wsb1, Wsb2, Wtap, Wwc1, Wwp1, Wwtr1, Xaf1, Xbp1, Xdh, Xiap, Xirp2, Xkr4, Xkr6, Xndc1, Xntrpc, Xpa,
Xpnpep3, Xpo4, Xpo6, Xpo7, Xpot, Xrcc2, Xrcc4, Xrcc5, Xrcc6, Xrn1, Xrn2, Xrra1, Xtbd1, Xxylt1, Xylb, Xylt2, Yap1, Yars2, Ybx1, Yeats4, Yes1, Yif1a, Yipf1, Yipf2, Yipf3,
Yipf4, Yipf6, Yipf7, Yjefn3, Yju2, Ykt6, Ylpm1, Yme1l1, Yod1, Ypel3, Ypel5, Yrdc, Ythdc1, Ythdf1, Ythdf2, Ywhae, Ywhag, Ywhah, Ywhaz, Yy1, Zan, Zbed3, Zbed6, Zbp1, Zbtb1,
Zbtb10, Zbtb11, Zbtb14, Zbtb16, Zbtb17, Zbtb18, Zbtb20, Zbtb24, Zbtb25, Zbtb32, Zbtb33, Zbtb34, Zbtb37, Zbtb38, Zbtb39, Zbtb40, Zbtb41, Zbtb43, Zbtb44, Zbtb45, Zbtb46, Zbtb48, Zbtb5, Zbtb6, Zbtb7a,
Zbtb7b, Zbtb7c, Zbtb8os, Zc3h10, Zc3h11a, Zc3h11d, Zc3h12c, Zc3h12d, Zc3h13, Zc3h14, Zc3h18, Zc3h4, Zc3h6, Zc3h7a, Zc3h8, Zc3hav1, Zc3hc1, Zc4h2, Zcchc17, Zcchc2, Zcchc4, Zcchc7, Zcchc8, Zcchc9, Zcwpw1,
Zdhhc12, Zdhhc14, Zdhhc16, Zdhhc18, Zdhhc21, Zdhhc3, Zdhhc4, Zdhhc5, Zdhhc6, Zdhhc7, Zdhhc9, Zeb1, Zeb2, Zer1, Zfand2a, Zfand2b, Zfand4, Zfand5, Zfas1, Zfat, Zfc3h1, Zfhx2, Zfhx3, Zfhx4, Zfp1,
Zfp101, Zfp106, Zfp109, Zfp110, Zfp111, Zfp112, Zfp113, Zfp12, Zfp13, Zfp141, Zfp142, Zfp143, Zfp146, Zfp148, Zfp157, Zfp160, Zfp174, Zfp182, Zfp189, Zfp202, Zfp207, Zfp212, Zfp217, Zfp219, Zfp229,
Zfp235, Zfp236, Zfp239, Zfp24, Zfp248, Zfp260, Zfp263, Zfp266, Zfp267, Zfp27, Zfp273, Zfp275, Zfp276, Zfp28, Zfp280b, Zfp280d, Zfp281, Zfp282, Zfp292, Zfp319, Zfp322a, Zfp324, Zfp326, Zfp329, Zfp335,
Zfp341, Zfp35, Zfp352, Zfp354a, Zfp354b, Zfp354c, Zfp36, Zfp367, Zfp36l1, Zfp36l2, Zfp384, Zfp385b, Zfp39, Zfp395, Zfp397, Zfp398, Zfp40, Zfp407, Zfp408, Zfp410, Zfp414, Zfp418, Zfp420, Zfp423, Zfp426,
Zfp428, Zfp438, Zfp444, Zfp451, Zfp458, Zfp46, Zfp467, Zfp472, Zfp473, Zfp507, Zfp51, Zfp512, Zfp512b, Zfp513, Zfp516, Zfp518a, Zfp524, Zfp541, Zfp558, Zfp563, Zfp566, Zfp568, Zfp574, Zfp575, Zfp583,
Zfp593, Zfp597, Zfp598, Zfp599, Zfp60, Zfp606, Zfp607b, Zfp609, Zfp61, Zfp617, Zfp618, Zfp619, Zfp62, Zfp622, Zfp623, Zfp628, Zfp629, Zfp637, Zfp639, Zfp64, Zfp644, Zfp652, Zfp655, Zfp661, Zfp664,
Zfp672, Zfp687, Zfp688, Zfp689, Zfp69, Zfp691, Zfp692, Zfp696, Zfp697, Zfp7, Zfp703, Zfp704, Zfp706, Zfp707, Zfp708, Zfp710, Zfp712, Zfp715, Zfp719, Zfp729a, Zfp74, Zfp740, Zfp746, Zfp747, Zfp747l1,
Zfp760, Zfp763, Zfp764, Zfp764l1, Zfp768, Zfp771, Zfp78, Zfp787, Zfp788, Zfp790, Zfp799, Zfp800, Zfp808, Zfp809, Zfp81, Zfp825, Zfp827, Zfp830, Zfp839, Zfp84, Zfp846, Zfp85, Zfp865, Zfp866, Zfp87,
Zfp872, Zfp882, Zfp90, Zfp91, Zfp933, Zfp94, Zfp940, Zfp943, Zfp947, Zfp948, Zfp949, Zfp950, Zfp951, Zfp952, Zfp953, Zfp954, Zfp961, Zfp963, Zfp970, Zfp976, Zfp981, Zfp994, Zfpl1, Zfpm1, Zfr,
Zfr2, Zfyve1, Zfyve16, Zfyve21, Zfyve26, Zfyve9, Zgpat, Zhx1, Zhx3, Zic4, Zic5, Zkscan17, Zkscan3, Zkscan5, Zmat1, Zmat2, Zmat3, Zmat5, Zmiz1, Zmpste24, Zmym4, Zmym6, Zmynd10, Zmynd11, Zmynd8,
Znfx1, Zng1, Znhit1, Znhit2, Znhit3, Znrd2, Znrf1, Znrf3, Znrf4, Zpbp2, Zpr1, Zranb1, Zranb2, Zranb3, Zrsr2, Zscan12, Zscan2, Zscan21, Zscan22, Zscan25, Zswim2, Zswim3, Zswim7, Zswim8, Zswim9,
Zup1, Zwilch, Zxdc, Zyg11a, Zyx, Zzef1, Zzz3
